# TG(20:3(5Z,8Z,11Z)/24:1(15Z)/18:4(6Z,9Z,12Z,15Z))

Organism: Homo sapiens
Source: Harmonizome dataset HMDB Metabolites of Enzymes
Set type: metabolite
Association: protein-metabolite associations by manual literature curation
Measurement: association by literature curation

Genes (34):
APOA1 APOA4 APOA5 APOB APOC3 APOE CD36 CEL CES1 CETP CPT1A CPT1B CPT2 DGAT1 DGAT2 LIPA LIPC LIPE LIPF LIPG LPL MGLL MOGAT1 MOGAT2 MOGAT3
MTTP P4HB PLB1 PNLIP PNLIPRP1 PNLIPRP2 PNPLA3 PNPLA4 SLC27A1

Link: http://www.hmdb.ca/metabolites/HMDB51133
